Organism: Mus musculus
Source: Alliance of Genome Resources curated wild-type expression
Aspect: anatomical structure

Genes expressed here (7):
- Esr1 (estrogen receptor 1 (alpha)): (TS23, immunohistochemistry) PMID:18513276; (TS25, immunohistochemistry) PMID:18513276
- Ecm1 (extracellular matrix protein 1): (TS25, RNA in situ) PMID:11165938
- Chrdl1 (chordin-like 1): (TS23, RNA in situ) PMID:11401399
- Rspry1 (ring finger and SPRY domain containing 1): (TS26, immunohistochemistry) PMID:26365341
- Twsg1 (twisted gastrulation BMP signaling modulator 1): (TS25, RNA in situ) PMID:16905550
- Wif1 (Wnt inhibitory factor 1): (TS23, RNA in situ) PMID:19185060
- Adamts9 (ADAM metallopeptidase with thrombospondin type 1 motif 9): (TS23, RNA in situ) PMID:15939373

Further genes annotated to more specific terms (32):
- Adamts10 (ADAM metallopeptidase with thrombospondin type 1 motif 10)
- Caly (calcyon neuron-specific vesicular protein)
- Cenps (centromere protein S)
- Col2a1 (collagen, type II, alpha 1)
- Col9a1 (collagen, type IX, alpha 1)
- Cthrc1 (collagen triple helix repeat containing 1)
- Cytl1 (cytokine-like 1)
- Epha2 (Eph receptor A2)
- Fgfrl1 (fibroblast growth factor receptor-like 1)
- Fosl2 (fos-like antigen 2)
- Golga2 (golgin A2)
- Haus4 (HAUS augmin-like complex, subunit 4)
- Jun (Jun proto-oncogene, AP-1 transcription factor subunit)
- Loxl3 (lysyl oxidase-like 3)
- Mn1 (Mn1 proto-oncogene, transcriptional regulator)
- Myb (Myb proto-oncogene, transcription factor)
- Pcna (proliferating cell nuclear antigen)
- Slc38a6 (solute carrier family 38, member 6)
- Smad2 (SMAD family member 2)
- Smad3 (SMAD family member 3)
- Sox5 (SRY (sex determining region Y)-box 5)
- Sox6 (SRY (sex determining region Y)-box 6)
- Sox9 (SRY (sex determining region Y)-box 9)
- Spmip6 (sperm microtubule inner protein 6)
- Ssr1 (signal sequence receptor, alpha)
- Stard3nl (STARD3 N-terminal like)
- Tcam1 (testicular cell adhesion molecule 1)
- Tmc5 (transmembrane channel-like gene family 5)
- Tmem50b (transmembrane protein 50B)
- Tut7 (terminal uridylyl transferase 7)
- Wwp2 (WW domain containing E3 ubiquitin protein ligase 2)
- Zfp422 (zinc finger protein 422)

Structure: metacarpus
Identifier: EMAPA:32654
Parent terms: part of hand
Child terms with annotated genes: metacarpal bone (33)
